# Glial cell, Brain, Neuroepithelial tumors with PATZ1 fusions

Organism: Homo sapiens
Source: CellMarker 2.0
Tissue: Brain
Condition: Neuroepithelial tumors with PATZ1 fusions

Marker genes (2):
- GFAP (glial fibrillary acidic protein): experiment (PMID 35115049)
- OLIG2 (oligodendrocyte transcription factor 2): experiment (PMID 35115049)

Cell Ontology: CL:0000125
Papers: A novel LARGE1-AFF2 fusion expanding the molecular alterations associated with the methylation class of neuroepithelial tumors with PATZ1 fusions. Acta neuropathologica communications 2022 (PMID 35115049)
